immunodeficiency 49
Drosophila melanogaster, Alliance of Genome Resources disease annotations

A T cell deficiency characterized by T cell lymphopenia, low T-cell receptor excision circles, impaired T-cell proliferative responses, dysmorphic facial features, hypotonia and severe global developmental delay that has material basis in heterozygous mutation in the BCL11B gene on chromosome 14q32.2.

Identifier: DOID:0111979
Synonyms: IMD49; SCID, T CELL-NEGATIVE, B CELL-POSITIVE, NK CELL-POSITIVE, WITH INTELLECTUAL DISABILITY, SPASTICITY, AND CRANIOFACIAL ABNORMALITIES; severe combined immunodeficiency 49; severe combined immunodeficiency, T-cell-negative, B-cell-positive, NK-cell-positive, with intellectual disability, spasticity, and craniofacial abnormalities
Parent terms: is a autosomal dominant disease; is a T cell deficiency; is a severe combined immunodeficiency
Evidence codes: IEA electronic annotation

Associated genes (1):
- Cph (Chronophage): implicated via orthology, IEA based on BCL11B (Hsa)
